# anabolic

Organism: Homo sapiens
Source: Harmonizome dataset GeneRIF Biological Term Annotations
Set type: biological term
Association: gene-biological term associations from literature-supported statements describing functions of genes
Measurement: association by literature curation

Genes (40):
- ABCB11 (ATP binding cassette subfamily B member 11)
- ACSL5 (acyl-CoA synthetase long chain family member 5)
- ACTA1 (actin alpha 1, skeletal muscle)
- ALPL (alkaline phosphatase, biomineralization associated)
- ATP8B1 (ATPase phospholipid transporting 8B1)
- BMP2 (bone morphogenetic protein 2)
- BMP4 (bone morphogenetic protein 4)
- CGA (glycoprotein hormones, alpha polypeptide)
- COL2A1 (collagen type II alpha 1 chain)
- CTNNB1 (catenin beta 1)
- CYP24A1 (cytochrome P450 family 24 subfamily A member 1)
- FBXO32 (F-box protein 32)
- FGF2 (fibroblast growth factor 2)
- FSHB (follicle stimulating hormone subunit beta)
- GADD45B (growth arrest and DNA damage inducible beta)
- GH1 (growth hormone 1)
- HSF1 (heat shock transcription factor 1)
- ICAM1 (intercellular adhesion molecule 1)
- IGF1 (insulin like growth factor 1)
- IL18 (interleukin 18)
- INHBA (inhibin subunit beta A)
- LTF (lactotransferrin)
- MAP2K7 (mitogen-activated protein kinase kinase 7)
- MLXIPL (MLX interacting protein like)
- MTOR (mechanistic target of rapamycin kinase)
- NR1D1 (nuclear receptor subfamily 1 group D member 1)
- NR1I3 (nuclear receptor subfamily 1 group I member 3)
- OXT (oxytocin/neurophysin I prepropeptide)
- PMCH (pro-melanin concentrating hormone)
- PTH (parathyroid hormone)
- PTHLH (parathyroid hormone like hormone)
- RRM2B (ribonucleotide reductase regulatory TP53 inducible subunit M2B)
- RUNX2 (RUNX family transcription factor 2)
- SLC6A4 (solute carrier family 6 member 4)
- SREBF1 (sterol regulatory element binding transcription factor 1)
- STAT5B (signal transducer and activator of transcription 5B)
- TNF (tumor necrosis factor)
- TNFRSF11B (TNF receptor superfamily member 11b)
- TRIM63 (tripartite motif containing 63)
- UGT2B17 (UDP glucuronosyltransferase family 2 member B17)
